Organism: Rattus norvegicus
Source: miEAA, miRWalk GO mature

microRNAs (7):
- rno-miR-290
- rno-miR-30a-5p
- rno-miR-30c-5p
- rno-miR-30b-5p
- rno-miR-30e-5p
- rno-miR-382-5p
- rno-miR-130a-3p

microRNA set: GO0032926 negative regulation of activin receptor signaling pathway
